Organism: Homo sapiens
Source: miEAA, GO Annotations indirect mature

microRNAs (73):
hsa-let-7b-5p hsa-miR-125b-2-3p hsa-miR-1277-5p hsa-miR-1293 hsa-miR-136-5p hsa-miR-140-5p hsa-miR-142-5p hsa-miR-16-5p hsa-miR-181a-5p hsa-miR-185-5p hsa-miR-205-5p hsa-miR-2113 hsa-miR-215-3p hsa-miR-218-5p hsa-miR-30a-5p hsa-miR-31-3p hsa-miR-3148 hsa-miR-320d hsa-miR-329-5p hsa-miR-335-3p hsa-miR-340-5p hsa-miR-363-5p hsa-miR-3671 hsa-miR-3679-3p hsa-miR-3688-3p
hsa-miR-369-3p hsa-miR-374a-5p hsa-miR-374b-5p hsa-miR-4306 hsa-miR-4317 hsa-miR-4446-5p hsa-miR-4457 hsa-miR-4483 hsa-miR-4517 hsa-miR-4639-5p hsa-miR-4644 hsa-miR-4652-3p hsa-miR-4716-5p hsa-miR-4726-3p hsa-miR-4743-3p hsa-miR-484 hsa-miR-506-5p hsa-miR-513b-5p hsa-miR-5192 hsa-miR-548ag hsa-miR-548ai hsa-miR-548ba hsa-miR-548m hsa-miR-5583-3p hsa-miR-5590-3p
hsa-miR-5692b hsa-miR-5692c hsa-miR-570-3p hsa-miR-570-5p hsa-miR-578 hsa-miR-607 hsa-miR-6074 hsa-miR-6124 hsa-miR-6745 hsa-miR-6748-5p hsa-miR-6756-5p hsa-miR-6766-5p hsa-miR-6773-3p hsa-miR-6804-5p hsa-miR-6832-3p hsa-miR-6847-3p hsa-miR-6868-3p hsa-miR-6880-5p hsa-miR-6888-3p hsa-miR-8076 hsa-miR-877-3p hsa-miR-889-3p hsa-miR-892c-5p

microRNA set: gamma-aminobutyric acid biosynthetic process (GO:0009449)
